microRNA set: lipoprotein localization to membrane (GO:0044873)
Species: Homo sapiens
Database: miEAA, GO Annotations indirect mature

microRNAs (15):
hsa-miR-1226-5p, hsa-miR-3126-5p, hsa-miR-4510, hsa-miR-451b, hsa-miR-545-3p, hsa-miR-6127, hsa-miR-6129, hsa-miR-6130, hsa-miR-6133, hsa-miR-6734-5p, hsa-miR-6760-5p, hsa-miR-6834-5p, hsa-miR-6875-5p, hsa-miR-7-5p, hsa-miR-98-5p
